Disease: Diamond-Blackfan anemia 4
Species: Saccharomyces cerevisiae S288C
Database: Alliance of Genome Resources disease annotations
Description: A Diamond-Blackfan anemia that has material basis in heterozygous mutation in the RPS17 gene on chromosome 15q25.2.
Identifier: DOID:0111890
Synonyms: DBA4; RPS17-related Diamond-Blackfan anemia
Parent terms: is a autosomal dominant disease; is a Diamond-Blackfan anemia
Evidence codes: IEA electronic annotation

Associated genes (2):
- RPS17A (40S ribosomal protein eS17 RPS17A): implicated via orthology, IEA based on RPS17 (Hsa)
- RPS17B (40S ribosomal protein eS17 RPS17B): implicated via orthology, IEA based on RPS17 (Hsa)
